Organism: Bos taurus
Source: Gene Ontology annotations
Aspect: biological process
Evidence codes: IEA electronic annotation

Genes annotated directly (1):
- KCNJ2 (potassium inwardly rectifying channel subfamily J member 2): involved in, IEA

GO term: regulation of skeletal muscle contraction via regulation of action potential
Any process that modulates the frequency, rate or extent of skeletal muscle contraction by depolarization of muscle membrane and ionic fluxes.
Identifier: GO:0014861
Parent terms: is a regulation of skeletal muscle contraction; is a regulation of action potential
Regulates: regulates regulation of skeletal muscle contraction by action potential
